# Pericytes, Intestine

Organism: Homo sapiens
Source: singleCellBase
Tissue: Intestine

Markers, PMID 33406409 (7):
ABCC9, CENPF, CSP4G, KCNJ8, MKI67, RGS5, TOP2A

Markers, PMID 33406409 (7):
PCLAF, KCNJ8, TYMS, ABCC9, CSP4G, RGS5, GINS2

Markers, PMID 33406409 (7):
KCNJ8 CEBPD RGS5 MBP THBS1 ABCC9 CSP4G

Markers, PMID 33406409 (7):
RGS5, KCNJ8, TESC, CSP4G, NFKBIA, CYGB, ABCC9

Markers, PMID 33406409 (7):
- ABCC9 (ATP binding cassette subfamily C member 9)
- CSP4G
- GPAT2 (glycerol-3-phosphate acyltransferase 2, mitochondrial)
- KCNJ8 (potassium inwardly rectifying channel subfamily J member 8)
- RGS5 (regulator of G protein signaling 5)
- THBS1 (thrombospondin 1)
- WNT6 (Wnt family member 6)

Markers, PMID 33406409 (7):
- ABCC9 (ATP binding cassette subfamily C member 9)
- CSP4G
- EBF2 (EBF transcription factor 2)
- KCNJ8 (potassium inwardly rectifying channel subfamily J member 8)
- PROCR (protein C receptor)
- RGS5 (regulator of G protein signaling 5)
- THBS4 (thrombospondin 4)

Markers, PMID 33406409 (7):
- ABCC9 (ATP binding cassette subfamily C member 9)
- BMPER (BMP binding endothelial regulator)
- CSP4G
- CYGB (cytoglobin)
- KCNJ8 (potassium inwardly rectifying channel subfamily J member 8)
- RGS5 (regulator of G protein signaling 5)
- SPON2 (spondin 2)

Markers, PMID 33406409 (7):
ABCC9, ACTA2, ADIRF, CSP4G, KCNJ8, MYH11, RGS5

Subtypes: Pericyte G2M-phase; Pericyte S-phase; Pericyte progenitors; Undifferentiated pericytes; WNT6+ pericytes; Angiogenic pericyte; BMPER+ pericytes; Contractile pericyte
Papers: Spatiotemporal analysis of Human intestinal development at single-cell resolution
